Set: GOBP_LEUKOCYTE_DIFFERENTIATION
Species: Mus musculus
Database: MSigDB 2026.2.Mm, GO biological process
Description: leukocyte differentiation
Exact source: GO:0002521

Members (732):
4930438A08Rik, 6030468B19Rik, Abcg2, Abl1, Abl2, Acin1, Actb, Actl6a, Actl6b, Ada, Adam10, Adam17, Adam8, Adgrg3, Adipoq, Adrm1, Ager, Ahr, Aire, Ambra1, Anxa1, Anxa2, Ap3b1, Ap3d1, Apc,
Apcs, App, Aqp8, Arid1a, Arid2, Arid3c, Armc5, Ascl2, Asxl2, Atf2, Atg5, Atm, Atp11c, Atp6ap1, Atp7a, Atraid, Axl, Azi2, B2m, Bad, Bak1, Bap1, Batf, Batf2, Batf3,
Bax, Bbln, Bcl11a, Bcl11b, Bcl2, Bcl2a1d, Bcl3, Bcl6, Blm, Bmi1, Bmp2, Bmp4, Braf, Brd2, Brd4, Brd7, Btk, Btn2a2, Btnl1, Btnl6, C1qc, Calca, Calcr, Camk4, Car2,
Card11, Carmil2, Cartpt, Casp8, Cbfa2t3, Cbfb, Ccdc39, Ccl19, Ccl3, Ccl5, Ccl9, Ccn4, Ccr1, Ccr1l1, Ccr2, Ccr6, Ccr7, Ccr9, Ccser1, Cd101, Cd109, Cd19, Cd1d1, Cd24a, Cd27,
Cd28, Cd300lf, Cd3d, Cd3e, Cd3g, Cd4, Cd40lg, Cd44, Cd46, Cd69, Cd74, Cd79a, Cd79b, Cd81, Cd83, Cd8a, Cdh17, Cdk6, Cdkn2a, Ceacam1, Cebpa, Cebpb, Cebpe, Cebpg, Cfb,
Cflar, Chd7, Chuk, Cited2, Clcf1, Cldn18, Clec12a, Clec2d, Clec2g, Clec2i, Clec4d, Clec4e, Clpb, Clptm1, Cmtm7, Coa5, Coro1c, Cox10, Cr2, Cracr2a, Crb1, Creb1, Crtam, Csf1, Csf1r,
Csf2, Csf3, Ctla2a, Ctla4, Ctnnb1, Ctnnbip1, Ctsl, Cul4a, Cyld, Cyp26b1, Cyrib, Dcaf1, Dclre1c, Dcstamp, Ddrgk1, Dhrs7b, Diaph3, Dicer1, Dlk1, Dll1, Dll4, Dnaja3, Dnajb9, Dock10, Dock11,
Dock2, Dpp4, Drosha, Dtx1, Dusp10, Duxbl1, Eeig1, Efna2, Egr1, Egr3, Eif2ak1, Enpp1, Entpd7, Eomes, Ep300, Epha2, Epsti1, Erbb2, Erfe, Esrra, Evi2b, Ezh2, F2rl1, Fabp1, Fadd,
Fam20c, Fam3c, Fanca, Fancd2, Farp2, Fas, Fasn, Fbn1, Fbxo7, Fbxw7, Fcer1g, Fes, Fgfr3, Fgl2, Flt3, Flt3l, Fnip1, Fos, Fosl2, Foxj1, Foxn1, Foxo3, Foxp1, Foxp3, Fshb,
Fshr, Fstl3, Fut7, Fzd5, Fzd7, Fzd8, Fzd9, Gab2, Gab3, Gadd45g, Gas6, Gata1, Gata2, Gata3, Gba1, Gfi1b, Gimap1, Gimap3, Gimap5, Gli3, Glo1, Gm11690, Gm12610, Gmpr2, Gnas,
Gon4l, Gpc3, Gpr137, Gpr137b, Gpr18, Gpr183, Gpr55, Gpr65, Gpr68, Gpr89, Gps2, Gsk3b, Gulp1, Gusb, H2-Aa, H2-DMa, H2-Oa, Hax1, Hcls1, Hdac5, Hdac7, Hdac9, Hectd1, Hells, Hhex,
Hlx, Hmga1, Hmgb1, Hmgb3, Hoxa7, Hs1bp3, Hsf1, Hsp90aa1, Hspb1, Icos, Icosl, Id2, Ifi207, Ifitm2, Ifitm3, Ifnb1, Ifng, Ift80, Ighe, Ighg1, Ighm, Igkc, Igkj5, Igsf23, Igtp,
Ihh, Ikzf1, Ikzf3, Il10, Il11ra1, Il12a, Il12b, Il12rb1, Il12rb2, Il15, Il15ra, Il17a, Il17c, Il18, Il18r1, Il1a, Il1b, Il1rl1, Il1rl2, Il2, Il20, Il21, Il23a, Il25, Il27,
Il2ra, Il2rg, Il3, Il31ra, Il33, Il34, Il36b, Il3ra, Il4, Il4i1, Il4ra, Il5, Il5ra, Il6, Il6ra, Il7, Il7r, Il9, Il9r, Inpp4b, Inpp5d, Ireb2, Irf1, Irf2bp2, Irf4,
Irf8, Irf9, Itfg2, Itga9, Itgam, Itgb1, Itgb6, Itgb8, Itk, Itm2a, Itpkb, Itpripl1, Jag2, Jagn1, Jak2, Jak3, Jmjd1c, Jmjd6, Jun, Junb, Kat2a, Kat5, Kat7, Kcnk18, Kctd9,
Kdelr1, Kdm1a, Kit, Kitl, Klf10, Klhl25, Kmt2a, L3mbtl3, Lag3, Lao1, Laptm5, Large1, Lbr, Lck, Lef1, Lep, Lepr, Lfng, Lgals1, Lgals8, Lgals9, Lif, Lig4, Lilrb4a, Lipa,
Lmbr1l, Loxl3, Lrrc17, Lrrc8a, Lrrk1, Ltbr, Ltf, Ly6d, Ly9, Lyl1, Lyn, Mafb, Malt1, Mapk14, Mdk, Med1, Mef2c, Men1, Mertk, Mettl3, Mfng, Mfsd8, Mink1, Mir150, Mir17,
Mir18, Mir19a, Mir19b-1, Mir20a, Mir223, Mir25, Mir301, Mir326, Mir92-1, Mitf, Mmp14, Mpzl2, Mr1, Ms4a1, Msh2, Mtor, Muc19, Myb, Myc, Myd88, Myh9, Naglu, Ncaph, Ncaph2, Nckap1l,
Ncor1, Ndfip1, Ndp, Nedd9, Nf1, Nfam1, Nfatc1, Nfatc3, Nfil3, Nfix, Nfkb2, Nfkbid, Nfkbiz, Nhej1, Ninj1, Nkap, Nkx2-3, Nlrp3, Nme1, Notch2, Npm1, Nr3c1, Nrarp, Nrros, Ntrk1,
Ocstamp, Onecut1, Opa1, Oscar, Ostm1, Otud5, P2rx5, Pafah1b1, Patz1, Pax1, Pbrm1, Pbx1, Pcid2, Pck1, Pdp2, Pf4, Pglyrp1, Pglyrp2, Pglyrp3, Pglyrp4, Phf10, Phf14, Pias3, Pik3r1, Pik3r6,
Pilrb1, Pir, Pirb, Pknox1, Pla2g2d, Pla2g3, Plcb1, Plcg2, Plcl2, Pnp, Polm, Pou1f1, Pou2af1, Pou2f2, Pou4f1, Pou4f2, Pparg, Ppargc1b, Ppp2r3c, Ppp3ca, Ppp3cb, Prdm1, Prdm16, Prdx2, Prelid1,
Prex1, Prkca, Prkcz, Prkdc, Prr7, Prtn3, Prxl2a, Psap, Psen1, Psen2, Psmb11, Ptcra, Ptger4, Ptk2b, Ptpn2, Ptpn22, Ptpn6, Ptprc, Ptprj, Qki, Rab44, Rabl3, Rag1, Rag2, Rara,
Rasgrp1, Rassf2, Rb1, Rbp1, Rbpj, Rc3h1, Rc3h2, Relb, Rhoa, Rhoh, Ripk1, Ripk2, Ripk3, Rnf41, Ror2, Rora, Rorc, Rpl22, Rps6, Rptor, Rras, Rsad2, Runx1, Runx2, Runx3,
Rxra, Sart1, Sash3, Satb1, Sbno2, Scart1, Scart2, Sco1, Sema4a, Sfrp1, Sh2b3, Sh3pxd2a, Sh3rf1, Shb, Shh, Siglec15, Sirt1, Skint1, Slamf1, Slamf6, Slamf8, Slamf9, Slc25a5, Slc39a7, Slc46a2,
Slc4a2, Slc9b2, Smad7, Smarca2, Smarca4, Smarcb1, Smarcc1, Smarcc2, Smarcd1, Smarcd2, Smarcd3, Smarce1, Smc2, Smc4, Snx10, Socs1, Socs5, Sos1, Sos2, Sox12, Sox13, Sox4, Sp3, Spi1, Spib,
Spn, Src, Srf, Srp54a, Srp54c, St3gal1, Stac2, Stat3, Stat4, Stat5a, Stat5b, Stat6, Stk11, Syk, Syvn1, Tal1, Taok3, Tbk1, Tbx21, Tcf3, Tcf7, Tcirg1, Tcta, Tesc, Tespa1,
Tet2, Tfe3, Tfrc, Tgfb1, Tgfbr2, Themis, Thoc5, Tjp2, Tlr2, Tlr4, Tlr9, Tm4sf19, Tmem131l, Tmem176a, Tmem176b, Tmem178, Tmem64, Tmem98, Tnf, Tnfaip3, Tnfaip6, Tnfrsf11a, Tnfrsf11b, Tnfsf11, Tnfsf13b,
Tnfsf18, Tnfsf4, Tnfsf8, Tnfsf9, Tob2, Top2b, Tox, Tpd52, Traf3ip2, Traf6, Traj18, Trem2, Trf, Trib1, Trp53, Trpm2, Tsc1, Tshr, Tspan2, Tusc2, Txk, Tyro3, Tyrobp, Ubash3b, Ubd,
Ucp2, Usp44, Vav1, Vegfa, Vnn1, Vps13a, Vps54, Vsir, Wnt1, Wnt4, Wwp1, Xbp1, Xrcc4, Xrcc6, Yy1, Zap70, Zbtb1, Zbtb46, Zbtb7a, Zbtb7b, Zc3h12a, Zc3h8, Zeb1, Zfp131, Zfp35,
Zfp36l1, Zfp36l2, Zfp608, Zfp609, Zfp683, Zfpm1, Zmiz1
